ABplpaappp
Caenorhabditis elegans, Alliance of Genome Resources curated wild-type expression

embryonic cell

Identifier: WBbt:0006568
Parent terms: is a embryonic cell

Genes expressed here (3):
- elt-6 (Transcription factor elt-6): (Nematoda Life Stage, in situ reporter) PMID:11532911
- egl-18 (Putative transcription factor egl-18): (Nematoda Life Stage, in situ reporter) PMID:11532911
- ten-1 (EGF-like domain-containing protein;Teneurin-1;Tox-GHH domain-containing protein): (Nematoda Life Stage, in situ reporter) PMID:15936327
